Organism: Mus musculus
Source: Gene Ontology annotations
Aspect: molecular function
Evidence codes: IBA biological aspect of ancestor; IDA direct assay; IEA electronic annotation; ISO sequence orthology

Genes annotated directly (1):
- Fa2h: enables, IDA PMID:15658937; IDA PMID:16998236; IEA; IBA; 1 more

GO term: fatty acid 2-hydroxylase activity
Catalysis of the hydroxylation of the C-2 position in a fatty acid. The 2-hydroxylation may occur on free fatty acids or within the fatty acyl chain of a sphingolipid.
Identifier: GO:0080132
Synonyms: fatty acid alpha-hydroxylase activity
Parent terms: is a oxidoreductase activity, acting on paired donors, with incorporation or reduction of molecular oxygen, another compound as one donor, and incorporation of one atom of oxygen
Child terms with annotated genes: free fatty acid 2-hydroxylase activity (1); 4-hydroxysphinganine ceramide fatty acyl 2-hydroxylase activity (1)
